TFEB (transcription factor EB)
Homo sapiens, DoRothEA, low-confidence levels D and E

Confidence scale: A (highest, curated) to E (lowest, predicted from motifs or co-expression)

Confidence E, positive mode of regulation (799):
ABHD8, ABLIM2, ACD, ACE2, ACOX1, ACSF2, ACTMAP, ADAM8, ADAP1, ADM5, AFF4, AGAP3, AGTRAP, AHDC1, AIDA, AIP, AKAP10, AKAP12, AKAP8L, ALDH6A1, ALG1, ALKBH5, AMDHD2, ANGPTL2, ANKRD13D,
ANKRD54, ANKRD61, ANLN, AP1S2, AP4M1, APBA3, APBB1, APBB3, APC, APEX1, ARAP1, ARFGEF2, ARHGAP45, ARHGAP6, ARHGAP9, ARHGEF1, ARHGEF10L, ARHGEF17, ARL8A, ARMCX2, ARMCX3, ARMCX4, ARMCX6, ARPC5, ARRDC1,
ARVCF, ATN1, ATOSA, ATP1A1, ATP2C2, ATP6V0A1, ATP6V1G1, ATP6V1H, ATP7A, ATXN1L, AXIN1, AZI2, AZIN2, B4GALNT3, BANP, BAX, BCAR1, BCL7C, BCORL1, BDNF, BEX1, BEX3, BEX4, BICRA, BLOC1S1,
BMI1, BORCS6, BPTF, BRD2, BRDT, BRF1, BRI3, BROX, BSG, BTBD2, BTBD7, C11orf68, C14orf93, C19orf47, C1QTNF2, CABIN1, CACNA1B, CACNA2D4, CAMK1, CAMKK1, CAMTA2, CAPN10, CAPN7, CARD19, CASKIN2,
CATSPERD, CBARP, CBX5, CBX6, CC2D1A, CCAR1, CCDC106, CCDC22, CCDC28B, CCDC92, CCM2, CCND3, CCNQ, CCNT1, CD164, CD320, CDC34, CDC42EP1, CDC42EP5, CDH23, CDK20, CDK7, CDKL3, CDR2L, CEACAM6,
CELF6, CEP162, CERS4, CFAP251, CFAP96, CFL2, CGN, CHAF1A, CHIC1, CHLSN, CIAO2B, CLCN5, CLCN6, CLN3, CNOT3, CNPPD1, CNTN2, COA7, COL18A1, COMMD4, COMMD8, COMMD9, COMTD1, COPS7A, COQ4,
CORO7, CORO7-PAM16, CPNE1, CRB3, CRIP2, CROCC, CRTC2, CSTB, CTSB, CTSD, CUEDC1, CUL5, CUTA, CX3CL1, CXXC5, CYFIP2, CYP27A1, CYTH3, DBNDD2, DBP, DCAF15, DCK, DCTN4, DDAH2, DENND2A,
DENND2B, DENND6A, DEPDC1, DEPDC7, DHPS, DIP2B, DNAAF1, DNAJB12, DNAJB2, DNAJC16, DNMT3A, DOHH, DOLK, DRC3, DTNBP1, DTX2, DTX3, DUSP1, DVL1, DVL2, DYM, DYRK1A, E4F1, EEIG1, EFEMP2,
EFHB, EHMT2, EIF3B, EIF4E, EIF4G1, EMC2, EME1, ENKD1, ERCC2, ERF, ERP29, ETHE1, ETV1, EYA2, EZH1, FABP9, FAM117A, FAM131A, FAM13A, FAM3A, FAM53B, FBXL5, FBXO17, FBXO31, FBXO44,
FCGRT, FCHO1, FDX2, FHOD1, FKBP8, FLCN, FLOT1, FLYWCH2, FMR1, FNDC3A, FOXM1, FOXO6, FOXP4, FOXRED2, FRMD4A, FUT1, FXR2, FZR1, GAA, GADD45G, GALNS, GALNT17, GAPDH, GAS7, GATD1,
GBE1, GDI1, GET4, GGT7, GH1, GH2, GIGYF2, GIT1, GK, GLB1L, GLIPR2, GLIS2, GMNN, GNA11, GNA13, GNB2, GNL3L, GNPDA1, GNPTG, GNS, GPR176, GPRC5C, GPS2, GPSM2, GPSM3,
GPX1, GRHPR, GRK2, GTF2A1, GTF2H1, GUF1, GUK1, HACL2, HAGHL, HAPSTR1, HCFC1R1, HCFC2, HDAC4, HDAC5, HERC5, HEXA, HLA-B, HLA-E, HLA-G, HMG20B, HMGN2, HMOX1, HNRNPA3, HNRNPD, HNRNPH2,
HNRNPM, HOXB2, HOXC5, HOXD10, HOXD11, HPN, HPS3, HPS5, HSF1, HSPBAP1, HSPG2, HTRA2, IGF2R, IL16, ILDR2, ILF3, INAFM1, INPPL1, INTS11, IRF2BP1, IRF7, JMJD8, KAT5, KAT6A, KAT8,
KATNIP, KCNU1, KCTD2, KDM4C, KIAA0513, KIAA0930, KIAA2013, KIF7, KLC2, KLHL12, KLHL22, KLHL28, KRABD3, KRTAP17-1, LACTB2, LAMP1, LAMTOR4, LATS2, LEFTY2, LIN52, LIN7B, LNPK, LONP1, LRRC37A3, LRRC37B,
LRSAM1, LTAP1, LTBP3, LYPD1, LZTS2, MADD, MAF1, MAFF, MAFG, MAP3K10, MAP3K11, MAP3K13, MAP7D1, MAPK1, MAPK3, MAPK8IP3, MAPRE2, MAPRE3, MARCHF8, MARCHF9, MARF1, MARK2, MARVELD2, MAU2, MBD5,
MBOAT2, MBOAT7, MBTD1, MCOLN1, MCRIP1, MED13, MED13L, MED15, MED28, MEIS3, METAP1D, MFHAS1, MGA, MICOS13, MIF4GD, MIGA2, MINAR1, MISP3, MMS19, MOB2, MOB3A, MORC2, MRGBP, MRPL27, MRPL36,
MRPS18C, MRPS2, MTA1, MTA2, MTCH2, MTDH, MTHFR, MTM1, MTMR10, MYDGF, MYO9B, MYPOP, NAA40, NAP1L4, NAT14, NATD1, NBL1, NCAPH2, NCKAP5L, NCKIPSD, NDUFS7, NELFB, NEU4, NFX1, NINJ1,
NISCH, NOL8, NPM2, NPTN, NPY1R, NRF1, NRL, NRM, NTHL1, NTMT1, NUDCD3, NUP188, ODAD3, OGDHL, OGFR, OSBPL1A, OSBPL8, OSGEP, PACS2, PACSIN3, PANK4, PAPPA, PARD6A, PCBP4, PCED1A,
PCGF2, PCIF1, PDCD6IP, PDE11A, PDE9A, PDGFB, PEDS1, PELI3, PET117, PGAP6, PHC3, PHF1, PHF19, PHF2, PHF20L1, PHF3, PHLDA3, PHRF1, PI4KA, PIAS4, PICALM, PIERCE1, PIN1, PIP4K2C, PIP4P1,
PIP5K1A, PKIG, PKN1, PLAT, PLBD2, PLCB3, PLD3, PLD6, PLEKHF1, PLEKHG2, PLEKHJ1, PLIN2, PLPPR2, PLTP, POLDIP3, POLM, POLR1D, POLRMT, POU6F1, PPCS, PPP1R12C, PPP1R9B, PPP2R2D, PPP2R5B, PPP5C,
PPP6R2, PPP6R3, PRCD, PRICKLE3, PRKCD, PRKCSH, PRMT2IP, PRMT3, PRORP, PRPF31, PRPF6, PRR14, PRRC2A, PSMB8, PSME3IP1, PTBP1, PTCH1, PTDSS2, PTOV1, PTPRS, PYGO2, QTRT1, RAB11FIP4, RAB21, RAB24,
RAB31, RAB3GAP2, RAB3IL1, RAB5A, RABEP2, RAD23A, RAD9A, RAI1, RALY, RANBP3, RANGRF, RAPSN, RARA, RASAL3, RASGRP2, RASSF1, RASSF2, RBBP4, RBBP6, RBM15, RBM18, RBM38, RC3H2, RCAN3, RCBTB1,
RELA, RELB, RETREG2, RFX1, RGL1, RGS12, RHBDF1, RHBDF2, RHNO1, RIC1, RIMOC1, RING1, RIPOR1, RITA1, RMC1, RMND5B, RNF115, RNF146, RNF166, RNF24, RNFT2, RPA1, RPUSD4, RRAGB, RRAS,
RSPRY1, RTKN, RUSC1, RUSC2, S1PR4, SACK1G, SAE1, SBNO1, SC5D, SCAF1, SCO2, SCPEP1, SDF4, SELENOW, SEMA4C, SERF2, SGO1, SGSH, SGSM2, SGTA, SH2B2, SH3GL1, SHF, SHMT1, SHROOM1,
SIK3, SIPA1, SIRT1, SIRT2, SLC12A4, SLC13A3, SLC25A32, SLC25A51, SLC2A13, SLC33A1, SLC35B2, SLC35F6, SLC36A1, SLC45A3, SLC60A2, SLC61A1, SMG6, SMIM29, SMYD4, SNAP29, SNRPA, SOCS5, SORBS3, SOX12, SOX8,
SPART, SPINDOC, SPPL3, SPRED3, SPTBN4, SREK1, SSBP4, SSH3, SSTR1, ST6GALNAC3, STEEP1, STK11, STK17B, STK33, STRN4, STX4, SUB1, SUMF1, SUMO3, SUPT16H, SUPV3L1, SYNGR2, SYPL2, TADA1, TAF6L,
TBC1D1, TBC1D10B, TBC1D20, TBKBP1, TCEA2, TCEAL1, TCEAL2, TCEAL3, TCEAL8, TCF3, TCF7L1, TCN2, TDG, TEC, TEF, TESK1, TEX12, TEX29, TGIF2, THAP3, THAP6, THAP7, THAP8, THOP1, THRAP3,
THUMPD2, TIMM13, TLE5, TMC6, TMEFF2, TMEM108, TMEM116, TMEM169, TMEM184B, TMEM185B, TMEM201, TMEM240, TMEM258, TMEM80, TNFAIP3, TNFRSF14, TNFSF12, TNK2, TNPO2, TOLLIP, TOM1, TOM1L2, TP53I13, TRAF2, TRAPPC2L,
TRIM3, TRIM47, TRIM55, TRIM8, TRIP10, TRIP6, TRPM4, TRPM7, TRUB2, TSC1, TSC2, TSC22D4, TSEN54, TSNARE1, TSPAN9, TSR3, TSSC4, TULP3, TWF2, TXLNG, TXNL1, TYR, TYRP1, UBAC1, UBAP2,
UBAP2L, UBE2B, UBE2M, UBE2V2, UBE4B, UBTD1, UBXN1, UCK1, UGT1A1, UNC93B1, UQCC6, UQCRC2, URGCP, USF2, USHBP1, USP20, USP28, USP32, USP9X, UTP20, VGF, VN1R2, VPREB3, VPS16, VPS26A,
VPS33A, VPS4A, VPS50, VPS72, VSIR, WASHC2A, WASHC2C, WBP2NL, WDR27, WDR62, WDR81, WDR90, WDSUB1, WFIKKN1, WRNIP1, WWP2, XKR9, XXYLT1, YKT6, YPEL3, ZBTB1, ZBTB17, ZBTB40, ZC3H11A, ZC3H18,
ZDHHC11, ZER1, ZFAND2B, ZFYVE26, ZMYND12, ZNF250, ZNF282, ZNF292, ZNF324, ZNF428, ZNF512, ZNF581, ZNF630, ZNF653, ZNF672, ZNF688, ZNF768, ZNF775, ZNF787, ZNF789, ZNF800, ZNF84, ZNF865, ZNRF1
